Disease: paroxysmal nonkinesigenic dyskinesia 3
Species: Xenopus laevis
Database: Alliance of Genome Resources disease annotations
Description: A dystonia characterized by epilepsy and attacks of dystonic or choreathetotic movements, which may coexist or occur singly, that has material basis in heterozygous mutation in the KCNMA1 gene on chromosome 10q22.
Identifier: DOID:0070442
Synonyms: generalized epilepsy and paroxysmal dyskinesia; GENERALIZED EPILEPSY-PAROXYSMAL DYSKINESIA SYNDROME; generalized epilepsy with paroxysmal dyskinesia; GEPD; paroxysmal nonkinesigenic dyskinesia 3 with or without generalized epilepsy; PNKD3
Parent terms: is a autosomal dominant disease; is a choreatic disease; is a generalized epilepsy; is a dystonia
Evidence codes: IEA electronic annotation

Associated genes (1):
- kcnma1.L (potassium calcium-activated channel subfamily M alpha 1 L homeolog): implicated via orthology, IEA based on KCNMA1 (Hsa)
